Organism: Homo sapiens
Source: CellMarker 2.0
Tissue: Prostate
Condition: Prostate Cancer

Marker genes (5):
- ACP3 (acid phosphatase 3): reported as ACPP; experiment (PMID 35013146)
- KLK2 (kallikrein related peptidase 2): experiment (PMID 35013146)
- KLK3 (kallikrein related peptidase 3): experiment (PMID 35013146)
- MSMB (microseminoprotein beta): experiment (PMID 35013146)
- NKX31: experiment (PMID 35013146)

Cell type: Luminal epithelial cell, Prostate, Prostate Cancer
Cell Ontology: CL:0002237
Papers: Single-cell analysis of human primary prostate cancer reveals the heterogeneity of tumor-associated epithelial cell states. Nature communications 2022 (PMID 35013146)
